Transcription factor: ZMAT4 (zinc finger matrin-type 4)
Species: Homo sapiens
Database: ChEA3 tissue library, breast
Content: genes co-expressed with the factor in samples of this tissue

Co-expressed genes (300):
FNBP1L, ABCD3, TLCD4, DDHD2, PGLYRP2, GOLGA2, TSKU, PLPP5, ALG8, EIF4EBP1, NSD3, RALGPS1, SPINK13, RBL2, RAB11FIP1, PLPBP, BAG4, ASH2L, NPY5R, ERLIN2, SLC44A3, INTS4, RERG, RP5-862K6.4, LMO1,
CLPSL2, LMX1B, KCNS3, AKTIP, RP11-863K10.4, RAB6A, ATRAID, GOLGA7, ZNRF2P3, RP11-494O16.3, BRF2, CLNS1A, NDUFC2, ACER3, PAK1, NBAS, PDZK1, SNX25P1, RNF169, RYR2, MMP26, AC016717.1, NARS2, ACMSD, ATP5MC1P1,
AC013410.2, LSM1, RAB10, THAP12, TESMIN, SFTPD, KCNH1, KRTCAP3, VAV3, HMGN2P38, ISCA1P4, STARD10, ZBTB34, ABCA3, EMSY, FMN1, NT5CP2, KCTD21, KLHDC9, CCDC110, AC109829.1, IRX5, AKR7A3, CHDH, CT62,
NUCB2, CCDC121, SLC1A4, KCNJ1, TMEM106C, TRIM60P18, DNAJC22, AC004556.1, GARNL3, ACOT6, TSTD1, GTF2H2B, STYXL1, BMP5, BLVRA, PPFIA1, LTAP1, DNAH14, PREB, HHIPL2, MED13L, ZBTB41, NEU3, FADD, TRPS1,
CPT1A, FLT3, HEATR4, ERO1B, CYB5AP5, NPY1R, CBX3P4, CRNKL1, LAPTM4B, RSF1, ARRB1, MRPL21, RWDD3, AAMDC, SEPHS1P1, KB-1562D12.3, CLSTN2, EIF2B4, RP13-766D20.1, EXOC6, CCDC18, LRIG1, RP11-369J21.13, CCND1, OVGP1,
DR1, CREB3L4, BCAR3, SLC48A1, SLC35A3, RP11-554D15.2, KMT5B, CBY2, CTPS2, TRAK2, ATF6, ERICH2, CADPS2, GFPT1, ABCB6, KRT37, H1-3, RP11-777F6.3, CCDC178, COG2, PBX1, PDLIM3, PPP4R4, ETNK2, MACIR,
PCDHA3, CIART, FAAH2, NEBL, HHAT, GUCY1A2, PPP2R5A, SUDS3, RP11-313P13.4, MPP7, COPZ1, UGT1A5, HS1BP3, ELL3, PLS1, LIPT2, PTPN20CP, AQP11, PPP1CA, RAB6C, ZNF92, KCTD3, CTC-422A18.2, FANCF, IQCH,
CERS6, MTARC2, TMBIM6, LONP2, AC004381.6, ACOT4, HADHA, LNPK, NEIL2, CYP2R1, PLEKHF2, RHOT1, ERI2, TMEM270, ARSH, AKR1C2, PRRG4, FOXA1, PPP6R3, PUM2, TCEA1, THRSP, THSD4, RPS6KB2, ODR4,
GTF3C2, REEP5, AGA, IFT70B, DTNB, USP38, NUDT12, EXOC2, REPS2, ATAD2B, KITLG, PPME1, CFAP206, AC017078.1, PGR, PER3, DNAJC27, CNN3, MAGI3, SCRN1, AMBRA1, ANXA9, RPGRIP1L, TAPT1, TMEM9,
DIABLO, ACOT1, GNAT2, RALGAPA1, SERTAD4, ZNF680, ARL1, DSPP, PPP1R11P2, FKBP4, VPS52, FTCDNL1, CHRM4, RRAGB, RABEP1, ABAT, GGPS1, TMEM135, COPA, SLC11A2, GAMT, TTC39A, MRPS35, AFF3, KCNE4,
SEPTIN14P21, RP11-777B9.5, SPATA31H1, UQCRC2, AGR2, HAX1, RP4-657E11.10, JPT2, SRP9, HSD17B10, NVL, SHANK2, RP11-91P24.3, MLH1, NCOA1, HSPB8, CA12, TCAF1P1, XYLT2, KCNJ11, KRT38, RPS21P4, GEN1, TMEM268, AP1M2,
SCYL2, SNRPGP4, H3C4, TMEM125, PEX7, TSPAN13, RHOD, RP11-453D21.1, SMG1P5, SELENOI, LRRN2, RP11-416A17.1, GLUL, POLB, KLHL12, RBM24, RBKS, EPRS1, RAB11FIP4, GPR160, IL20RA, FRS2, NIPSNAP2, ELAPOR1, CIPC
